Organism: Homo sapiens
Source: Enrichr library Rare Diseases GeneRIF ARCHS4 Predictions
Set type: genes associated with a disease
Resource: https://www.ncbi.nlm.nih.gov/gene/about-generif

Genes (200):
DVL3, SYDE1, TSPAN9, CHPF2, LRRC59, SERPINH1, UBR4, LMNB2, CAVIN1, ARHGEF17, BCL9L, EXT1, HTT, SZRD1, INF2, ACTN1, TTYH3, CLIC4, NCOR2, NFE2L1, ARHGAP35, CALR, OSMR, LAMC1, SRRM2,
ADGRA2, SPTAN1, KIRREL1, MPRIP, BCAR1, ZDHHC5, SMTN, MYH9, STRN4, POLR2A, HUWE1, CARM1, GPC1, NOMO1, LMNA, PRKCSH, SEC61A1, PLCG1, CKAP4, WDR1, ATN1, MARVELD1, POFUT2, RAB11FIP5, SHC1,
COL4A2, FN1, COL5A1, MYO1C, GPR107, FSTL1, PTBP1, P4HB, RRBP1, FAM168B, HNRNPUL1, LOXL2, PTK7, CAPN2, TEAD1, LASP1, ZC3H7B, AKT1, SBF1, PTPN23, NACC1, BLTP2, SMG5, EVC, LRP5,
CHPF, EIF4G1, CIC, CEP170B, LAMB2, HSPG2, ECE1, ABCC1, CENPB, DYNC1H1, MYOF, NDST1, ADAM9, APP, GALNT2, CDC42BPB, KHSRP, SLC4A2, TBC1D9B, PLXNB2, CRIM1, ANKRD52, SEPTIN9, ITGB1, MGAT4B,
GBF1, GCN1, CHD3, NID1, FKBP10, AP3D1, TLN1, NUMA1, ERF, ABL1, ANAPC2, MMP14, SUPT6H, TRIO, PRRC2A, SNX33, DAB2IP, EHD2, INPPL1, HEG1, HCFC1, PLOD1, CNOT12, SURF4, MEGF8,
MOGS, ATP2A2, SELENON, FLNB, CAPNS1, SLC12A4, RP11-958N24.1, TNRC18, LRP1, COL6A1, ATXN2L, PXDN, HDLBP, PRRC2B, PRR12, PVR, FLNA, SKI, PIP5K1C, PKD1P1, SCRIB, RAI1, BAG6, SDF4, TRAM2,
LAMB1, PRPF8, SYMPK, ACIN1, TIMP2, TAOK2, NOMO3, PIEZO1, MAP4, LTBP3, SEC16A, PHRF1, TRRAP, EFEMP2, CLPTM1, NIBAN2, NOP9, MTCL2, MICAL2, COL18A1, PCNX3, MINK1, ARFGAP1, CTNNA1, AFAP1,
GTF3C1, SCAF1, PKM, UBA1, GNB1, PLXNA1, MRC2, SH3PXD2A, UPF1, RHBDF1, ATXN7L3, RUSF1, COL5A2, SLC39A7, ACTN4, TMEM184B, KDM5C, LENG8, PARVA, CD151, INTS1, TPM4, U2AF2, COL16A1, DAG1

Gene set: Intracranial aneurysms multiple congenital anomaly
